Organism: Homo sapiens
Source: Enrichr library Tabula Sapiens
Set type: marker genes of a cell type
Resource: https://tabula-sapiens-portal.ds.czbiohub.org/

Genes (100):
- RPS14 (ribosomal protein S14)
- RPL37 (ribosomal protein L37)
- RPS16 (ribosomal protein S16)
- B2M (beta-2-microglobulin)
- CCL5 (C-C motif chemokine ligand 5)
- HLA-A (major histocompatibility complex, class I, A)
- RPL7A (ribosomal protein L7a)
- TXNIP (thioredoxin interacting protein)
- RPLP2 (ribosomal protein lateral stalk subunit P2)
- RPL13A (ribosomal protein L13a)
- RPS8 (ribosomal protein S8)
- MT-ND5 (mitochondrially encoded NADH dehydrogenase 5)
- RPS21 (ribosomal protein S21)
- RPL3 (ribosomal protein L3)
- SRGN (serglycin)
- RPL34 (ribosomal protein L34)
- CXCR4 (C-X-C motif chemokine receptor 4)
- RPS20 (ribosomal protein S20)
- TMSB4X (thymosin beta 4 X-linked)
- CALM1 (calmodulin 1)
- RPL39 (ribosomal protein L39)
- RPL29 (ribosomal protein L29)
- IL7R (interleukin 7 receptor)
- RPS29 (ribosomal protein S29)
- RPSA (ribosomal protein SA)
- RPS26 (ribosomal protein S26)
- RPS13 (ribosomal protein S13)
- CCL4 (C-C motif chemokine ligand 4)
- TPT1 (tumor protein, translationally-controlled 1)
- RPL18A (ribosomal protein L18a)
- PTPRC (protein tyrosine phosphatase receptor type C)
- RPS2 (ribosomal protein S2)
- RPS28 (ribosomal protein S28)
- RPS18 (ribosomal protein S18)
- DDX5 (DEAD-box helicase 5)
- RPL27A (ribosomal protein L27a)
- RPL26 (ribosomal protein L26)
- EEF1A1 (eukaryotic translation elongation factor 1 alpha 1)
- RPLP1 (ribosomal protein lateral stalk subunit P1)
- RPL11 (ribosomal protein L11)
- MT-CO3 (mitochondrially encoded cytochrome c oxidase III)
- RPS3 (ribosomal protein S3)
- RPS23 (ribosomal protein S23)
- RPL35 (ribosomal protein L35)
- RPL38 (ribosomal protein L38)
- RPL8 (ribosomal protein L8)
- RPL35A (ribosomal protein L35a)
- RPS24 (ribosomal protein S24)
- RPS4X (ribosomal protein S4 X-linked)
- TMSB10 (thymosin beta 10)
- RPL6 (ribosomal protein L6)
- RPL14 (ribosomal protein L14)
- MT-CO1 (mitochondrially encoded cytochrome c oxidase I)
- RPL10A (ribosomal protein L10a)
- FAU (FAU ubiquitin like and ribosomal protein S30 fusion)
- FOS (Fos proto-oncogene, AP-1 transcription factor subunit)
- HLA-B (major histocompatibility complex, class I, B)
- RPL21 (ribosomal protein L21)
- RPL28 (ribosomal protein L28)
- RPL32 (ribosomal protein L32)
- RPS11 (ribosomal protein S11)
- RPS25 (ribosomal protein S25)
- RPS19 (ribosomal protein S19)
- MT-CO2 (mitochondrially encoded cytochrome c oxidase II)
- RPL12 (ribosomal protein L12)
- RPL41 (ribosomal protein L41)
- MT-ATP6 (mitochondrially encoded ATP synthase 6)
- ZFP36L2 (ZFP36 like 2 zinc finger CCCH-type)
- MT-ND4 (mitochondrially encoded NADH dehydrogenase 4)
- RPL30 (ribosomal protein L30)
- RPS27A (ribosomal protein S27a)
- NACA (nascent polypeptide associated complex subunit alpha)
- TSC22D3 (TSC22 domain family member 3)
- RPL5 (ribosomal protein L5)
- IL32 (interleukin 32)
- RPL19 (ribosomal protein L19)
- MT-ND3 (mitochondrially encoded NADH dehydrogenase 3)
- UBA52 (ubiquitin A-52 residue ribosomal protein fusion product 1)
- MT-ND1 (mitochondrially encoded NADH dehydrogenase 1)
- RPS15 (ribosomal protein S15)
- RPL9 (ribosomal protein L9)
- JUND (JunD proto-oncogene, AP-1 transcription factor subunit)
- RPS3A (ribosomal protein S3A)
- RPS6 (ribosomal protein S6)
- MT-CYB (mitochondrially encoded cytochrome b)
- RPS27 (ribosomal protein S27)
- RPL15 (ribosomal protein L15)
- RPL37A (ribosomal protein L37a)
- PTMA (prothymosin alpha)
- RPS9 (ribosomal protein S9)
- RPS7 (ribosomal protein S7)
- MT-ND2 (mitochondrially encoded NADH dehydrogenase 2)
- RPL36 (ribosomal protein L36)
- RPL23A (ribosomal protein L23a)
- BTG1 (BTG anti-proliferation factor 1)
- H3-3B (H3.3 histone B)
- RPL18 (ribosomal protein L18)
- EIF1 (eukaryotic translation initiation factor 1)
- RPS15A (ribosomal protein S15a)
- HLA-E (major histocompatibility complex, class I, E)

Gene list: Thymus-cd8-positive, Alpha-Beta T Cell
